Organism: Homo sapiens
Source: MSigDB 2026.2.Hs, Human Phenotype Ontology

Members (13):
BRAF CDK4 FGFR3 HEPACAM HRAS KRAS MAP2K1 MAP2K2 NRAS PCGF2 PIK3CA PTEN STK11

Set: HP_NUMEROUS_NEVI
Numerous nevi
Exact source: HP:0001054
